Gene group: Jamm deubiquitinases (JAMM-DUB)
Species: Drosophila melanogaster
Database: FlyBase gene groups
Identifier: FBgg0000160
Parent terms: subgroup of Deubiquitinases (DUB); subgroup of Ubiquitin-like protein metallopeptidases (MULP); subgroup of Peptidase family m67 (M67)

Members (6):
- CG2224 (uncharacterized protein)
- CG4751 (uncharacterized protein)
- eIF3f1 (eukaryotic translation initiation factor 3 subunit f1)
- eIF3f2 (eukaryotic translation initiation factor 3 subunit f2)
- eIF3h (eukaryotic translation initiation factor 3 subunit h)
- Rpn11 (Regulatory particle non-ATPase 11)
